# ZNF490 (zinc finger protein 490)

Organism: Homo sapiens
Source: ChEA3 tissue library, liver
Content: genes co-expressed with the factor in samples of this tissue

Co-expressed genes (300):
ZNF891, ZNF566, ARL17B, RP11-453N18.1, PUS7L, NANOG, SPDYE6, HMBOX1, ATCAY, ZNF573, TBC1D32, LRRC74B, C2orf92, TAOK1, CREB1, CTD-2026D20.3, RP11-551L14.4, EDRF1, EFCAB11, RP11-244E17.1, ZNF774, HNRNPA1P68, RP11-153M7.3, KAT6B, ZNF519,
DUSP19, CHST6, RP11-252A24.2, RP11-646I6.3, RP11-10O17.1, GAN, THADA, USP49, ZNF101, KIF27, AC156455.2, SUZ12P1, CFAP92, RP11-849H4.2, TAF1, ZNF766, RP5-1063M23.3, VTI1A, METTL6, GUSBP1, SRGAP3, LRRC34, RP11-687F6.4, ZNF829, RP11-586D19.1,
RP11-58E21.1, XKR5, MRLN, EFCAB3, ZNF793, ZNF382, KLHL33, CTD-2554C21.2, CSPG4P12, XKR4, RPS6KA5, STXBP4, TLCD3B, ZNF765, CASP8AP2, HLA-L, SCAND2P, ZNF850, ZNF19, CHST12, GCC2, ZNF345, UBE2Q2P1, ARHGAP11B, RP11-1023L17.1,
NSUN3, TULP4, CSNK1G1, RP11-226E21.4, TNRC6B, TSPAN10, ZNF254, ZNF43, SUGT1, POLR1HASP, NOS1, ZNF383, RP3-449O17.1, MCPH1, CCDC171, ZNF586, SPECC1L-ADORA2A, RP11-767L7.1, UBE2Q2P2, PIAS2, ZNF100, ZNF778, SLC60A2, ZBTB8B, SLC38A6,
LINC01347, CTD-3105H18.18, UHRF2P1, MDS2, RP1-283E3.4, ZCCHC7, ZNF969P, SAG, CDH8, HNRNPA1P15, VPS13B, WDR17, RP11-381O7.3, WTIP, GUSBP2, KCNJ6, ZNF551, FSIP2, KRT18P31, MAGI2, SMG1P5, FER1L5, KNOP1P2, DNM1P51, HELB,
SMAD2, RAD9B, ZNF785, INSL6, SMG1P6, LRP2BP, ZNF583, SPDYE1, ABRAXAS1, PPP5D1P, ERCC4, KIAA2012, TIMM23B, ERCC6L2, ZNF620, GBP6, RP11-308D16.2, PARGP1, SLC71A3P, ZNF460, ZNF445, ZNF549, ZNF8, LRIG2, ZNF141,
YIPF4, ZNF26, EPB41L4A, LCOR, VPS53, RBM12B, NOL9, ZNF426, ZSCAN5A, ZNF808, SENP8, RP11-169L17.3, ZNF544, APOL4, GPATCH2L, LRCH3, RP11-275F13.3, IRF5P1, ZNF708, RDM1, INO80D, CROCCP3, ZNF506, ADAMTSL3, ZNF546,
BCAS4, ZNF37BP, ZC3H12B, TET2, ZFAT, ZNF527, ALMS1, RP11-455G16.1, NVL, SCAI, RP11-9J18.1, FAM231D, BMS1P1, CCDC200, SMG1P4, CCDC30, LDHAL6CP, OAZ3, GRAMD4P3, DPY19L2P2, AL023806.1, GSG1, DIS3L2, DCP1A, RP11-307A17.2,
SPINK9, ZNF154, HTN1, GLB1L3, LASP1NB, AC002429.5, SHPRH, ZNF543, WRN, TPTE2P2, RP11-680E19.1, ASTN2, KIF6, BIRC6, ATAD5, CH17-270A2.2, ZNF736, CYB5R5, AFG2A, MGAT4C, ALG10, ZNF267, ANKRD20A5P, SAMD12, TMEM67,
ERVFRD-1, CEP152, ANKRD36B, TTC21B, ARK2N, BMS1P2, PRDM2, ZC3H6, ADAMTS7P4, VDAC1P8, LRRC37B, PPP2R2B, LCORL, PHC3, NKAPP1, TRMT44, ZNF619, SHQ1, ZNF772, DISP2, YLPM1, SPEN, MEIOC, ZNF595, CCDC144BP,
SLC12A6, HAUS2, ZC3H11D, REV3L, RP11-3K24.1, MCM9, HEATR4, C3orf38, RP11-213G2.3, NPAP1, SETMAR, CHMP1B2P, ORC4, FRYL, KPNA5, SUGT1P2, CWF19L1, ZNF280D, USP3, BRWD1, MMS22L, RBM15, RP11-295H24.3, AP4S1, RAD51D,
METTL15, CA5B, DNAJB13, SMG1P2, CDC14A, RPL39P31, EIF4BP5, RPL30P2, GNRHR, PRR4, RPSAP6, DNAI4, RNF2, LRRC8B, ZNF431, ZNF718, ANKRD36C, RP11-111M22.2, H1-12P, SVOP, AC093642.5, SGO1, ZBTB25, RP11-18B3.2, USP37
